Synaptic term: integral component of postsynaptic SER membrane
Species: Homo sapiens
Database: SynGO
GO term: SYNGO:postsyn_ser_membrane_integral

Annotated genes (1):
- ITPR1 (inositol 1,4,5-trisphosphate receptor type 1): PMID 1311032 (intacttissue, em, antibody)
